Organism: Mus musculus
Source: miEAA, GO Annotations indirect mature

microRNAs (26):
mmu-miR-362-5p, mmu-miR-1896, mmu-miR-30e-5p, mmu-miR-1929-5p, mmu-miR-466i-3p, mmu-miR-362-3p, mmu-miR-26a-5p, mmu-miR-329-3p, mmu-miR-466f-3p, mmu-miR-466e-3p, mmu-miR-466p-3p, mmu-miR-1b-5p, mmu-miR-495-3p, mmu-miR-467g, mmu-miR-297b-3p, mmu-miR-466a-3p, mmu-miR-466o-3p, mmu-miR-466c-3p, mmu-miR-466n-3p, mmu-miR-466b-3p, mmu-miR-466q, mmu-miR-24-3p, mmu-miR-1192, mmu-miR-466m-3p, mmu-miR-1958,
mmu-miR-466d-3p

microRNA set: negative regulation of G1/S transition of mitotic cell cycle by negative regulation of transcription from RNA polymerase II promoter (GO:1900477)
